Organism: Mus musculus
Source: Mouse Genome Informatics, Mammalian Phenotype annotations of single-gene genotypes

Genes whose perturbation gives this phenotype (1):
- Fas (Fas cell surface death receptor): Fas<lpr>/Fas<lpr> PMID:309911; Fas<lpr>/Fas<lpr> PMID:6609979

Phenotype: lymph node hemorrhage
bleeding into one or more lymph nodes
Identifier: MP:0031051
Synonyms: haemorrhagic lymph node; hemorrhagic lymph node; lymph node haemorrhage
Parent terms: is a internal hemorrhage; is a abnormal immune organ physiology
